# transcription regulator inhibitor activity

Organism: Mus musculus
Source: Gene Ontology annotations
Aspect: molecular function
Evidence codes: IBA biological aspect of ancestor; IDA direct assay; IEA electronic annotation; IGI genetic interaction; IMP mutant phenotype; IPI physical interaction; ISO sequence orthology; ISS sequence or structural similarity

A molecular function regulator that inhibits the activity of a transcription regulator via direct binding and/or post-translational modification.

Genes annotated directly (31):
- Ddit3 (DNA-damage inducible transcript 3): enables, IDA (has input Cebpb) PMID:1547942; IGI with UniProtKB:P21272 (has input Cebpb) PMID:1547942
- Id3 (inhibitor of DNA binding 3): enables, IDA PMID:17681138; IEA
- Daxx (Fas death domain-associated protein): enables, ISO
- Smad7 (SMAD family member 7): enables, IBA; IEA; ISO
- Snip1 (Smad nuclear interacting protein 1): enables, IDA (part of negative regulation of canonical NF-kappaB signal transduction; occurs in nucleus) PMID:11567019; IBA
- Taf3 (TATA-box binding protein associated factor 3): enables, IDA PMID:18549481; IEA; ISO
- Sirt1 (sirtuin 1): enables, IEA; ISO; ISS (has input Trp53; part of negative regulation of DNA damage response, signal transduction by p53 class mediator; part of negative regulation of transcription by RNA polymerase II) PMID:11672523
- Sri (sorcin): enables, IMP (has input Mlxipl) PMID:22338092
- Trib1 (tribbles pseudokinase 1): enables, IDA (has input Cebpb) PMID:17724128; IEA; ISO
- Taf1 (TATA-box binding protein associated factor 1): enables, ISO
- Pkd1 (polycystin 1, transient receptor potential channel interacting): enables, IMP PMID:16311606
- Id1 (inhibitor of DNA binding 1, HLH protein): enables, IDA (has input Hes1) PMID:17681138; IEA; ISO
- Hes6 (hairy and enhancer of split 6): enables, IDA (has input Hes1; part of positive regulation of transcription by RNA polymerase II) PMID:10851137
- Uaca (uveal autoantigen with coiled-coil domains and ankyrin repeats): enables, IMP (part of negative regulation of non-canonical NF-kappaB signal transduction) PMID:14961764
- Dnajb1 (DnaJ heat shock protein family (Hsp40) member B1): enables, IEA
- Elk1 (ETS transcription factor ELK1): enables, IMP PMID:7738173
- Tcf23 (transcription factor 23): enables, IDA (has input Myod1; has input Tcf3; has input Tcf3; has input Myod1) PMID:10652346
- Hexim1 (hexamethylene bis-acetamide inducible 1): enables, ISS; IEA; ISO
- Smad6 (SMAD family member 6): enables, IBA; IEA; ISO
- Nkx3-1 (NK3 homeobox 1): enables, ISS; IEA
- Id2 (inhibitor of DNA binding 2): enables, IDA (has input Myod1; has input Tcf3; has input Myod1) PMID:10652346; IDA (has input Hes1) PMID:17681138
- Nfkbia (nuclear factor of kappa light polypeptide gene enhancer in B cells inhibitor, alpha): enables, IDA (part of negative regulation of canonical NF-kappaB signal transduction; directly negatively regulates DNA-binding transcription activator activity, RNA polymerase II-specific) PMID:7963540; IEA; ISO
- Tfdp1 (transcription factor Dp 1): enables, ISO
- Nr0b2 (nuclear receptor subfamily 0, group B, member 2): enables, IEA; ISO PMID:27471003
- Wwp2 (WW domain containing E3 ubiquitin protein ligase 2): enables, IDA (has input Pou5f1) PMID:15047715
- Ctnnbip1 (catenin beta interacting protein 1): enables, IEA; ISO; ISS (part of negative regulation of canonical Wnt signaling pathway; has input Ctnnb1) PMID:11751639
- Zfp451 (zinc finger protein 451): enables, IEA
- Pura (purine rich element binding protein A): enables, IDA (has input E2f1) PMID:10597240
- Pias1 (protein inhibitor of activated STAT 1): enables, IBA; IEA
- Nfkbil1 (nuclear factor of kappa light polypeptide gene enhancer in B cells inhibitor like 1): enables, IDA (part of negative regulation of canonical NF-kappaB signal transduction; occurs in nucleus; directly negatively regulates DNA-binding transcription factor activity) PMID:22024480; IBA
- Per2 (period circadian clock 2): enables, IPI with Pparg PMID:21035761

Genes annotated directly: enables, IEA; ISO (8):
- Anxa4 (annexin A4)
- Dact1 (dishevelled-binding antagonist of beta-catenin 1)
- Id4 (inhibitor of DNA binding 4)
- Keap1 (kelch-like ECH-associated protein 1)
- Lyar (Ly1 antibody reactive clone)
- Ncoa2 (nuclear receptor coactivator 2)
- Pkd2 (polycystin 2, transient receptor potential cation channel)
- Sin3a (SIN3 transcription regulator family member A)

Genes annotated directly: enables, IBA (4):
- Tsc22d3 (TSC22 domain family, member 3)
- Pias2 (protein inhibitor of activated STAT 2)
- Pias4 (protein inhibitor of activated STAT 4)
- Pias3 (protein inhibitor of activated STAT 3)

Identifier: GO:0140416
Parent terms: is a molecular function inhibitor activity
